Organism: Homo sapiens
Source: miEAA, MNDR precursor

microRNAs (7):
hsa-mir-4530, hsa-mir-497, hsa-mir-18a, hsa-mir-20a, hsa-mir-10b, hsa-mir-19a, hsa-mir-17

microRNA set: Breast carcinoma
